MEF2A (myocyte enhancer factor 2A)
Homo sapiens, ChEA3 tissue library, pancreas

Content: genes co-expressed with the factor in samples of this tissue

Co-expressed genes (300):
IDS, FOXO1, NR3C2, RYBP, ARHGEF12, TSHZ1, BICRAL, MFSD6, DPP8, ZNF275, MAP3K2, GNAQ, JAZF1, TOX, RAPH1, KIF13A, EPB41L3, TAB2, EIF4E3, SIK3, HIPK1, MTMR10, BRAF, AFF1, LMO2,
KCND3, SLC23A2, NCOA1, ATOSA, UBE2J1, RAB27A, MTSS1, ZFP3, SOS2, ANKH, SEC24D, FOXJ3, ARMCX4, MTMR3, FOXN3, KIF3B, PCDHB4, CCSER2, RCAN2, APC, SOWAHA, SMARCA2, EPC2, HLF, FOXJ2,
AKAP11, UBR3, RP3-403A15.5, LONRF2, ZMYND11, AFTPH, PPM1A, FMN2, TMOD1, ATP6V0A1, UBL3, BCL2L11, NR1D2, CPEB4, RCAN3, MARCHF8, RAB22A, RNF6, SNRK, FBXL17, SYT11, NCKAP1, ARHGAP44, CREB3L2, RAB39B,
USP7, PRDM4, WAC, NRCAM, PPM1L, CRTC3, KLF11, PKD2, TMEM178B, SETBP1, GGA2, FHIP2A, JAK1, SESTD1, PJA2, SEPTIN3, HIPK3, PDZD8, DNAJC6, GPRIN3, RASSF5, SLC22A15, KCTD18, CCNY, LRRC4,
ARL15, STXBP5, APBA1, ENAM, SECISBP2L, SEMA6D, DCAF10, GNG2, MYO1D, ZNF800, SNX29, TMCC3, PARP8, GOLM2, CCDC149, PCDHB7, TUNAR, GAB2, ZCCHC14, ELAPOR1, CYLD, LATS1, NR3C1, RPS6KA3, ATG2B,
NUDT3, TMX4, ZC3H12C, BCOR, MAPRE2, BPNT2, CDC42SE2, SH3GLB1, RNF19B, ZNF280B, ENPP2, DYNLL2, ZFP28, MAP2, GABRB3, GNA13, RHOQ, CPEB3, KDM7A, BLTP3B, STXBP1, DENND6A, SLAIN2, TMOD2, SCAMP5,
PCDHGA2, RNF150, MARK1, ZHX1, CNOT6L, NFASC, BMPR2, GNAO1, ABHD2, WASL, PCDHB16, MTMR7, TEF, LINGO4, FRS2, RAB21, ARHGEF37, PNMA1, ATP6V1B2, XKR7, PER3, PGR, ABLIM1, SNAP91, MAP1A,
TTBK2, TRAPPC10, PLCL2, ZNF175, ZBTB4, FBXO25, TMED8, BCL2L2, TNKS, NAPB, GSK3B, MYO5A, SYN1, KIAA0408, IQSEC3, KLF9, CPLX2, CD93, RAPGEF4, MIGA1, LIG4, WDR37, COBLL1, SCG3, ARCN1,
ARPP19, KIF5A, FKBP5, RAB11FIP2, INA, TNKS2, PDS5B, KLHDC10, ZZEF1, UBE2D3, CPEB2, SUCO, SHISAL1, KAT6A, ZMIZ1, ELL2, KIAA0319, ZNF664, SLC7A2, USP38, PELI2, ADGRL4, PCSK2, THAP5, OTUD4,
EPM2AIP1, FOXP2, FBXL3, LDLRAP1, DENND4A, ZC3H7A, VEZF1, TBC1D15, SH3GL2, DACH1, DIP2C, BCL9, NEXMIF, ARL8B, PLEKHF2, BMI1, ATMIN, LRRC37A16P, ST8SIA3, TMEM200A, PCGF5, GOLGA5, CAPN7, ECPAS, VWA7,
FEM1B, GPRASP3, USP2, KLHL2, CERKL, RORA, SAMTOR, CERK, EPM2A, GPRASP1, FAM135B, WDFY3, USP30, CREBRF, SLC4A10, PARM1, SOCS5, SAP30L, SEC24B, PPP2CB, DAAM1, MEGF9, CGGBP1, MACO1, PUM2,
BACE1, SENP6, RPRD2, PBX3, ZRANB1, TMEM170B, RSBN1, ATXN1L, VWA5A, TP53INP2, ITM2B, CRMP1, TMEM167B, PRUNE1, BRAP, XRN1, METTL14, NCOA2, HS6ST3, ADGRF5, ZNF318, RNF180, NAP1L2, UNC13A, SMG7
